GO term: carbohydrate derivative metabolic process
Species: Candida parapsilosis CDC317
Database: Gene Ontology annotations
Description: The chemical reactions and pathways involving carbohydrate derivative.
Identifier: GO:1901135
Synonyms: carbohydrate derivative metabolism
Parent terms: is a metabolic process
Child terms with annotated genes: fructose 6-phosphate metabolic process (2); fructose 2,6-bisphosphate metabolic process (3); aminoglycan metabolic process (3); amino sugar metabolic process (5); glycoprotein metabolic process (38); nucleoside metabolic process (4); nucleotide-sugar metabolic process (3); 2'-deoxyribonucleotide metabolic process (3); glyceraldehyde-3-phosphate metabolic process (1); ribose phosphate metabolic process (30); fructose 1,6-bisphosphate metabolic process (1); glucose 6-phosphate metabolic process (4); alditol phosphate metabolic process (4); carbohydrate derivative catabolic process (11); carbohydrate derivative biosynthetic process (66); liposaccharide metabolic process (6)
Aspect: biological process
Evidence codes: IEA electronic annotation

Genes annotated directly (3):
- GFA1 (glutamine--fructose-6-phosphate transaminase (isomerizing)): acts upstream of or within, IEA
- PGI1 (glucose-6-phosphate isomerase): acts upstream of or within, IEA
- CPAR2_500280 (uncharacterized protein): acts upstream of or within, IEA

Further genes annotated to more specific terms (99):
- CPAR2_209330 (uncharacterized protein)
- PFK1 (6-phosphofructokinase subunit alpha)
- ALG11 (alpha-1,2-mannosyltransferase)
- VMA2 (H(+)-transporting V1 sector ATPase subunit B)
- GDA1 (guanosine diphosphatase)
- SCS7 (fatty acid alpha-hydroxylase)
- atp9 (ATP synthase subunit 9)
- MNT3 (Mnt3p)
- atp8 (ATP synthase subunit 8)
- MEU1 (S-methyl-5-thioadenosine phosphorylase)
- ATP1 (F1F0 ATP synthase subunit alpha)
- KTR2 (mannosyltransferase)
- atp6 (ATP synthase subunit 6)
- PMM1 (phosphomannomutase)
- RNR21 (ribonucleotide-diphosphate reductase subunit)
- RKI1 (ribose-5-phosphate isomerase)
- OST1 (dolichyl-diphosphooligosaccharide--protein glycotransferase subunit)
- DUT1 (bifunctional dITP/dUTP diphosphatase)
- MNT1 (alpha-1,2-mannosyltransferase KTR1)
- CPAR2_205730 (fructose-2,6-bisphosphatase)
- ATP2 (F1F0 ATP synthase subunit beta)
- RNR1 (ribonucleotide-diphosphate reductase subunit)
- CDC19 (pyruvate kinase)
- YNK1 (nucleoside diphosphate kinase)
- ROT2 (glucan 1,3-alpha-glucosidase ROT2)
- CPAR2_703320 (purine-nucleoside phosphorylase)
- PFK2 (6-phosphofructokinase subunit beta)
- CPAR2_600210 (uncharacterized protein)
- CPAR2_212780 (gluconokinase)
- CHS2 (chitin synthase I)
- URA3 (orotidine-5'-phosphate decarboxylase)
- APT1 (adenine phosphoribosyltransferase)
- MNN12 (alpha-1,3-mannosyltransferase)
- GAL10 (bifunctional UDP-glucose 4-epimerase/aldose 1-epimerase)
- TPK1 (cAMP-dependent protein kinase catalytic subunit TPK1)
- MNN1 (Mnn1p)
- CPAR2_106310 (bifunctional fructose-2,6-bisphosphate 2-phosphatase/6-phosphofructo-2-kinase)
- ADE1 (phosphoribosylaminoimidazolesuccinocarboxamide synthase)
- CPAR2_211870 (AMP deaminase)
- MNT2 (alpha-1,2-mannosyltransferase KRE2)
- PDE1 (3',5'-cyclic-nucleotide phosphodiesterase PDE1)
- MNN2 (Mnn2p)
- CPAR2_207000 (uncharacterized protein)
- PMT1 (dolichyl-phosphate-mannose-protein mannosyltransferase)
- DPM3 (Dpm3p)
- MNN15 (putative alpha-1,3-mannosyltransferase)
- ADE12 (adenylosuccinate synthase)
- ADE5,7 (bifunctional aminoimidazole ribotide synthase/glycinamide ribotide synthase)
- PMT4 (dolichyl-phosphate-mannose-protein mannosyltransferase)
- STT3 (dolichyl-diphosphooligosaccharide--protein glycosyltransferase subunit)
- MNN24 (Mnn24p)
- NAG1 (Nag1p)
- CPAR2_100720 (uncharacterized protein)
- WBP1 (dolichyl-diphosphooligosaccharide-protein glycotransferase)
- SPT14 (phosphatidylinositol N-acetylglucosaminyltransferase)
- CPAR2_503430 (uncharacterized protein)
- MNS1 (mannosyl-oligosaccharide 1,2-alpha-mannosidase)
- MNN26 (Mnn26p)
- MNN23 (Mnn23p)
- GPD1 (glycerol-3-phosphate dehydrogenase (NAD(+)))
- CPAR2_502080 (uncharacterized protein)
- CPAR2_601090 (dolichyl-P-Man:Man(5)GlcNAc(2)-PP-dolichol alpha-1,3-mannosyltransferase)
- CWH41 (Cwh41p)
- TPI1 (triose-phosphate isomerase)
- CPAR2_405160 (uncharacterized protein)
- DAC1 (Dac1p)
- GND1 (phosphogluconate dehydrogenase (decarboxylating))
- OCH1 (Och1p)
- ADO1 (adenosine kinase)
- CPAR2_202050 (glycolipid translocation protein)
- GPD2 (Gpd2p)
- GUT2 (glycerol-3-phosphate dehydrogenase)
- ALG6 (dolichyl-P-Glc:Man(9)GlcNAc(2)-PP-dolichol alpha-1,3-glucosyltransferase)
- MNT4 (Mnt4p)
- CPAR2_403590 (glycosyltransferase family 15 protein)
- ADE13 (adenylosuccinase)
- ADE17 (bifunctional phosphoribosylaminoimidazolecarboxamide formyltransferase/IMP cyclohydrolase)
- DIE2 (dolichyl-P-Glc:Glc(2)Man(9)GlcNAc(2)-PP-dolichol alpha-1,2- glucosyltransferase)
- CPAR2_203110 (glycosyltransferase family 15 protein)
- ADE6 (phosphoribosylformylglycinamidine synthase)
- ADE2 (phosphoribosylaminoimidazole carboxylase)
- GUT1 (glycerol kinase)
- CPAR2_100420 (polyphosphatase)
- KTR4 (putative mannosyltransferase)
- TFP1 (H(+)-transporting V1 sector ATPase subunit A)
- KRE5 (Kre5p)
- PMT5 (putative dolichyl-phosphate-mannose--protein mannosyltransferase)
- CPAR2_802500 (uncharacterized protein)
- ALG7 (UDP-N-acetylglucosamine--dolichyl-phosphate N-acetylglucosaminephosphotransferase)
- SUR2 (sphingosine hydroxylase)
- URA1 (dihydroorotate dehydrogenase)
- CHS8 (Chs8p)
- PNP1 (purine-nucleoside phosphorylase)
- CPAR2_100900.1
- GAL7 (UDP-glucose:hexose-1-phosphate uridylyltransferase)
- ALG2 (GDP-Man:Man(1)GlcNAc(2)-PP-dolichol alpha-1,3-mannosyltransferase)
- GPM2 (Gpm2p)
- ALG5 (dolichyl-phosphate beta-glucosyltransferase)
- SOL3 (6-phosphogluconolactonase)
